Term: ectodermal dysplasia and immune deficiency
Species: Homo sapiens
Database: DISEASES (Jensen lab), knowledge channel; confidence from 1 to 5
Description: An ectodermal dysplasia syndrome that is characterized by signs of ectodermal dysplasia (sparse hair, abnormal or missing teeth, decrease or absent sudation), typical facial features (protruding forehead, wrinkles under the eyes, characteristic periorbital hyperpigmentation), and immunodeficiency.
Identifier: DOID:0081077
Synonyms: Anhidrotic ectodermal dysplasia with immune deficiency; Ectodermal Dysplasia and Immunodeficiency; Ectodermal dysplasia, hypohidrotic, with immune deficiency; EDA-ID; HED-ID; Hypohidrotic Ectodermal Dysplasia, with Immune Deficiency
Parent terms: is a hypohidrotic ectodermal dysplasia; is a primary immunodeficiency disease

Genes annotated directly (2):
- IKBKG (inhibitor of nuclear factor kappa B kinase regulatory subunit gamma): confidence 5, MedlinePlus
- NFKBIA (NFKB inhibitor alpha): confidence 5, MedlinePlus
